Focal sensory seizure with somatosensory features
Homo sapiens, Human Phenotype Ontology gene annotations

A seizure characterized by sensory phenomena including tingling, numbness, electric-shock like sensation, pain, sense of movement, or desire to move as its first clinical manifestation.

Identifier: HP:0011163
Synonyms: Focal somatosensory seizure; Partial somatosensory seizure; Somatosensory aura; Somatosensory auras
Parent terms: is a Focal sensory seizure

Genes with this phenotype in their diseases (1):
- TREX1 (three prime repair exonuclease 1): Retinal vasculopathy with cerebral leukoencephalopathy and systemic manifestations (ORPHA:247691, occasional)
